GO term: amino acid transmembrane transporter activity
Species: Homo sapiens
Database: Gene Ontology annotations
Description: Enables the transfer of amino acids from one side of a membrane to the other. Amino acids are organic molecules that contain an amino group and a carboxyl group.
Identifier: GO:0015171
Synonyms: amino acid permease activity
Parent terms: is a transmembrane transporter activity
Child terms with annotated genes: glutamate-gated receptor activity (18); amino acid:monoatomic cation symporter activity (30); acidic amino acid transmembrane transporter activity (18); basic amino acid transmembrane transporter activity (21); neutral L-amino acid transmembrane transporter activity (42); L-amino acid transmembrane transporter activity (64); gamma-aminobutyric acid transmembrane transporter activity (11); D-amino acid transmembrane transporter activity (1); arginine:ornithine antiporter activity (2); methionine transmembrane transporter activity (1); 5-aminolevulinic acid transmembrane transporter activity (1); amino acid:monoatomic cation antiporter activity (5); S-adenosyl-L-methionine:S-adenosyl-L-homocysteine antiporter activity (1)
Aspect: molecular function
Evidence codes: EXP inferred from experiment; IBA biological aspect of ancestor; IDA direct assay; IEA electronic annotation; IMP mutant phenotype; ISS sequence or structural similarity; TAS traceable author statement

Genes annotated directly (20):
- SLC16A10 (solute carrier family 16 member 10): enables, TAS; IEA
- SLC16A2 (solute carrier family 16 member 2): enables, IDA (has target start location external side of plasma membrane; has target end location cytoplasmic side of plasma membrane; has input 3,3'-diiodothyronine; part of amino acid import across plasma membrane) PMID:26305885; IEA
- SLC22A4 (solute carrier family 22 member 4): enables, IDA (has target start location external side of plasma membrane; has target end location cytoplasmic side of plasma membrane; has input gabapentin; part of xenobiotic transport) PMID:23567998
- SLC38A2 (solute carrier family 38 member 2): enables, IMP PMID:15922329; IDA PMID:16621798; TAS; IEA
- SLC38A4 (solute carrier family 38 member 4): enables, TAS; IEA
- SLC38A9 (solute carrier family 38 member 9): enables, IDA PMID:25561175; IDA PMID:25567906; TAS
- SLC3A1 (solute carrier family 3 member 1): enables, TAS PMID:10799513
- SLC6A13 (solute carrier family 6 member 13): enables, IDA (has target start location external side of plasma membrane; has target end location cytoplasmic side of plasma membrane; has input 5-aminolevulinic acid; part of amino acid import across plasma membrane) PMID:24842606
- SLC6A14 (solute carrier family 6 member 14): enables, TAS PMID:10446133; TAS
- SLC6A20 (solute carrier family 6 member 20): enables, IDA PMID:15632147; TAS; ISS (has target start location external side of plasma membrane; has target end location cytoplasmic side of plasma membrane; has input alpha-(methylamino)isobutyric acid; part of amino acid import across plasma membrane) PMID:15632147
- SLC6A6 (solute carrier family 6 member 6): enables, IDA (has target start location external side of plasma membrane; has target end location cytoplasmic side of plasma membrane; has input 5-aminolevulinic acid; part of amino acid import across plasma membrane) PMID:24842606; TAS
- SLC7A1 (solute carrier family 7 member 1): enables, IDA (has input L-homoarginine; has target start location external side of plasma membrane; has target end location cytoplasmic side of plasma membrane; part of L-amino acid transport; has input L-homoarginine) PMID:28684763; TAS
- SLC7A14 (solute carrier family 7 member 14): enables, IBA
- SLC7A2 (solute carrier family 7 member 2): enables, IDA (has input L-homoarginine; has target start location external side of plasma membrane; has target end location cytoplasmic side of plasma membrane; part of L-amino acid transport; has input L-homoarginine) PMID:28684763; TAS
- SLC7A3 (solute carrier family 7 member 3): enables, TAS; IBA
- SLC7A4 (solute carrier family 7 member 4): enables, IBA
- SLC7A5 (solute carrier family 7 member 5): enables, IMP (has target start location external side of plasma membrane; has target end location cytoplasmic side of plasma membrane; has input gabapentin; occurs in brain microvascular endothelial cell; part of xenobiotic transport) PMID:23567998; IDA (has target start location external side of plasma membrane; has target end location cytoplasmic side of plasma membrane; has input 3,3'-diiodothyronine; part of amino acid import across plasma membrane; has target start location external side of plasma membrane) PMID:26305885; IMP (has target start location external side of plasma membrane; has target end location cytoplasmic side of plasma membrane; has input pregabalin; part of xenobiotic transport; part of amino acid import across plasma membrane) PMID:30374619; ISS (has target start location external side of plasma membrane; has target end location cytoplasmic side of plasma membrane; has input L-citrulline; part of amino acid import across plasma membrane; occurs in brain microvascular endothelial cell); 2 more
- SLC7A6 (solute carrier family 7 member 6): enables, TAS PMID:9829974
- SLC7A8 (solute carrier family 7 member 8): enables, EXP PMID:10391915; IDA PMID:10391915; IDA PMID:10574970; IDA PMID:15918515; 2 more
- SLC7A9 (solute carrier family 7 member 9): enables, IEA

Genes annotated directly: enables, TAS (13):
SLC1A4, SLC1A5, SLC32A1, SLC36A1, SLC36A2, SLC38A1, SLC38A3, SLC38A5, SLC43A1, SLC43A2, SLC6A12, SLC6A15, SLC6A19

Shown not to apply (2):
- SLC6A18 (solute carrier family 6 member 18): contributes to, IDA PMID:26240152
- PDPN (podoplanin): enables, ISS

Further genes annotated to more specific terms (68):
- SLC25A45 (solute carrier family 25 member 45)
- GRIA3 (glutamate ionotropic receptor AMPA type subunit 3)
- GRIK4 (glutamate ionotropic receptor kainate type subunit 4)
- SLC17A8 (solute carrier family 17 member 8)
- SFXN1 (sideroflexin 1)
- GRIN2D (glutamate ionotropic receptor NMDA type subunit 2D)
- GRIN3B (glutamate ionotropic receptor NMDA type subunit 3B)
- SLC15A4 (solute carrier family 15 member 4)
- SLC66A1LP (solute carrier family 66 member 1 like, pseudogene)
- SLC25A29 (solute carrier family 25 member 29)
- GRIK2 (glutamate ionotropic receptor kainate type subunit 2)
- SLC6A7 (solute carrier family 6 member 7)
- GRID1 (glutamate ionotropic receptor delta type subunit 1)
- SLC7A11 (solute carrier family 7 member 11)
- SLC25A2 (solute carrier family 25 member 2)
- SLC25A15 (solute carrier family 25 member 15)
- SFXN3 (sideroflexin 3)
- SLC22A2 (solute carrier family 22 member 2)
- SLC38A7 (solute carrier family 38 member 7)
- TSPO2 (translocator protein 2)
- SLC25A22 (solute carrier family 25 member 22)
- SLC38A11 (solute carrier family 38 member 11)
- SLC7A13 (solute carrier family 7 member 13)
- GRIA1 (glutamate ionotropic receptor AMPA type subunit 1)
- SLC6A11 (solute carrier family 6 member 11)
- SLC38A10 (solute carrier family 38 member 10)
- SLC36A3 (solute carrier family 36 member 3)
- SLC25A18 (solute carrier family 25 member 18)
- UCP2 (uncoupling protein 2)
- GRIK1 (glutamate ionotropic receptor kainate type subunit 1)
- GRIN3A (glutamate ionotropic receptor NMDA type subunit 3A)
- SLC1A6 (solute carrier family 1 member 6)
- SLC36A4 (solute carrier family 36 member 4)
- NHERF1 (NHERF family PDZ scaffold protein 1)
- SLC6A9 (solute carrier family 6 member 9)
- SLC1A1 (solute carrier family 1 member 1)
- TMEM44 (transmembrane protein 44)
- GRIN2B (glutamate ionotropic receptor NMDA type subunit 2B)
- SLC1A3 (solute carrier family 1 member 3)
- GRIN2C (glutamate ionotropic receptor NMDA type subunit 2C)
- SLC6A17 (solute carrier family 6 member 17)
- SLC17A6 (solute carrier family 17 member 6)
- GRIK5 (glutamate ionotropic receptor kainate type subunit 5)
- SLC47A1 (solute carrier family 47 member 1)
- SLC25A26 (solute carrier family 25 member 26)
- CTNS (cystinosin, lysosomal cystine transporter)
- SLC66A1 (solute carrier family 66 member 1)
- SLC6A8 (solute carrier family 6 member 8)
- SLC25A12 (solute carrier family 25 member 12)
- GRID2 (glutamate ionotropic receptor delta type subunit 2)
- GRIK3 (glutamate ionotropic receptor kainate type subunit 3)
- SLC25A13 (solute carrier family 25 member 13)
- GRIA2 (glutamate ionotropic receptor AMPA type subunit 2)
- SLC38A8 (solute carrier family 38 member 8)
- GRIA4 (glutamate ionotropic receptor AMPA type subunit 4)
- SLC6A1 (solute carrier family 6 member 1)
- GRIN1 (glutamate ionotropic receptor NMDA type subunit 1)
- GRIN2A (glutamate ionotropic receptor NMDA type subunit 2A)
- SLC1A2 (solute carrier family 1 member 2)
- SLC7A7 (solute carrier family 7 member 7)
- MFSD12 (major facilitator superfamily domain containing 12)
- SLC7A10 (solute carrier family 7 member 10)
- SLC6A5 (solute carrier family 6 member 5)
- SLC38A6 (solute carrier family 38 member 6)
- SLC3A2 (solute carrier family 3 member 2)
- SLC25A38 (solute carrier family 25 member 38)
- SLC17A7 (solute carrier family 17 member 7)
- SLC1A7 (solute carrier family 1 member 7)
